# regulation of T cell chemotaxis

Organism: Homo sapiens
Source: Harmonizome dataset GO Biological Process Annotations 2023
Set type: biological process
Association: gene-biological process associations from curated gene annotations
Measurement: association by literature curation

Any process that modulates the rate, frequency or extent of T cell chemotaxis. T cell chemotaxis is the directed movement of a T cell in response to an external stimulus. (Gene Ontology, GO_0010819)

Genes (14):
- S100A7 (S100 calcium binding protein A7)
- CCL21 (C-C motif chemokine ligand 21)
- STK39 (serine/threonine kinase 39)
- WNK1 (WNK lysine deficient protein kinase 1)
- OXSR1 (oxidative stress responsive kinase 1)
- WNT5A (Wnt family member 5A)
- XCL1 (X-C motif chemokine ligand 1)
- ADAM17 (ADAM metallopeptidase domain 17)
- ADAM10 (ADAM metallopeptidase domain 10)
- CXCL13 (C-X-C motif chemokine ligand 13)
- CCL5 (C-C motif chemokine ligand 5)
- CXCL10 (C-X-C motif chemokine ligand 10)
- CCR2 (C-C motif chemokine receptor 2)
- XCL2 (X-C motif chemokine ligand 2)

Link: http://amigo.geneontology.org/amigo/term/GO_0010819
